Transcription factor: TASOR (transcription activation suppressor)
Species: Homo sapiens
Database: TransmiR v3, ChIP-seq

Level 1: binding at a predicted promoter (3):
- hsa-mir-3133
- hsa-mir-5188
- hsa-mir-6755

Level 2: binding at a promoter supported by high-throughput data (1):
- hsa-mir-6743
